Organism: Homo sapiens
Source: GenCC gene-disease validity submissions

Genes (1):
- AGTPBP1 (ATP/GTP binding carboxypeptidase 1): strong (autosomal recessive, Ambry Genetics); definitive (autosomal recessive, ClinGen) PMID:28325758 PMID:28600779; strong (autosomal recessive, Labcorp Genetics (formerly Invitae)) PMID:11884758 PMID:28600779; definitive (autosomal recessive, G2P) PMID:28600779 PMID:30420557; 1 more

Disease: neurodegeneration, childhood-onset, with cerebellar atrophy
Identifier: MONDO:0032650
